GO term: positive regulation of stress fiber assembly
Species: Mus musculus
Database: Gene Ontology annotations
Description: Any process that activates or increases the frequency, rate or extent of the assembly of a stress fiber, a bundle of microfilaments and other proteins found in fibroblasts.
Identifier: GO:0051496
Synonyms: up-regulation of stress fiber formation
Parent terms: is a positive regulation of actin filament bundle assembly; is a regulation of stress fiber assembly
Regulates: positively regulates stress fiber assembly
Aspect: biological process
Evidence codes: IBA biological aspect of ancestor; IDA direct assay; IEA electronic annotation; IGI genetic interaction; IMP mutant phenotype; ISO sequence orthology; ISS sequence or structural similarity

Genes annotated directly (27):
- Pfn2 (profilin 2): involved in, IMP PMID:23153535; IBA; IEA; ISO
- Limch1 (LIM and calponin homology domains 1): involved in, ISS; IBA; ISO
- Itgb1bp1 (integrin beta 1 binding protein 1): involved in, IDA PMID:17654484
- Pak1 (p21 (RAC1) activated kinase 1): involved in, ISS; ISO
- Carmil1 (capping protein regulator and myosin 1 linker 1): involved in, IMP PMID:16054028; IEA; ISO
- Sh3pxd2b (SH3 and PX domains 2B): involved in, IMP (occurs in mesenchymal cell; occurs in bone marrow) PMID:27711054
- Tacr1 (tachykinin receptor 1): involved in, ISO; IEA
- Limk1 (LIM domain kinase 1): acts upstream of or within, IGI with Braf (positively regulates stress fiber assembly) PMID:15199148 | involved in, IBA
- Lpar1 (lysophosphatidic acid receptor 1): involved in, IDA PMID:9600933
- Tesk1 (testis specific protein kinase 1): involved in, IBA; ISO; IEA
- Epha1 (Eph receptor A1): involved in, IDA PMID:12775584
- Braf (B-Raf proto-oncogene, serine/threonine kinase): acts upstream of or within, IGI with Limk1 PMID:15199148; IMP (positively regulates stress fiber assembly) PMID:15199148
- Synpo2l (synaptopodin 2-like): involved in, IMP PMID:29206857
- Myoc (myocilin): involved in, ISS; IEA; ISO
- Bag4 (BCL2-associated athanogene 4): involved in, IMP PMID:21712384
- Pfn1 (profilin 1): involved in, IBA; ISO
- Tgfbr1 (transforming growth factor, beta receptor I): involved in, IGI with UniProtKB:P10600 (occurs in epicardium) PMID:18718461
- Mtor (mechanistic target of rapamycin kinase): acts upstream of or within, IDA PMID:15467718
- Sdc4 (syndecan 4): involved in, ISO; IEA
- Pfn3 (profilin 3): involved in, IBA
- Wnt4 (WNT family member 4): involved in, IGI with UniProtKB:P01112 PMID:23027131
- Rapgef3 (Rap guanine nucleotide exchange factor (GEF) 3): involved in, ISS; IEA; ISO
- Arhgef15 (Rho guanine nucleotide exchange factor 15): involved in, ISS; ISO
- Rhoa (ras homolog family member A): acts upstream of or within, IDA PMID:25071083; ISO PMID:15467718 | involved in, ISO
- Smad3 (SMAD family member 3): involved in, ISO; IEA
- Pfn5 (profilin 5): involved in, IBA
- Fhod3 (formin homology 2 domain containing 3): involved in, IBA

Genes annotated directly: involved in, IEA; ISO (13):
- Ccn2 (cellular communication network factor 2)
- Fermt2 (fermitin family member 2)
- S100a10 (S100 calcium binding protein A10 (calpactin))
- Rhoc (ras homolog family member C)
- Serpinf2 (serine (or cysteine) peptidase inhibitor, clade F, member 2)
- Rgcc (regulator of cell cycle)
- Rac1 (Rac family small GTPase 1)
- Nf2 (neurofibromin 2)
- Apoa1 (apolipoprotein A-I)
- Ccdc88a (coiled coil domain containing 88A)
- Abl1 (Abl proto-oncogene 1, non-receptor tyrosine kinase)
- Cdc42 (cell division cycle 42)
- Nrp1 (neuropilin 1)

Genes annotated directly: involved in, ISO (15):
Arhgef5 Cd47 Evl Gpr65 Kiss1r Nox4 Pdlim4 Prkcq Pxn Rock2 Sorbs3 Tac1 Tgfb3 Tpm1 Tsc1

Genes annotated directly: involved in, IBA; IEA; ISO (5):
Arhgef10l, Ppm1f, Arhgef10, Fhod1, Ppm1e
